Organism: Schizosaccharomyces pombe
Source: PomBase single-locus phenotype annotations

Genes whose perturbation gives this phenotype (4):
- erg2 (C-8 sterol isomerase Erg2): erg2delta (deletion, cell growth assay) PMID:40424131
- erg5 (C-22 sterol desaturase Erg5): erg5delta (deletion, cell growth assay) PMID:40424131
- lcf1 (long-chain-fatty-acid-CoA ligase Lcf1): lcf1delta (deletion, cell growth assay) PMID:40424131
- slc1 (1-acylglycerol-3-phosphate O-acyltransferase Slc1): slc1delta (deletion, cell growth assay) PMID:40424131

Phenotype: FYPO:0010040
Identifier: FYPO:0010040
